Gene set: TUBE1
Species: Homo sapiens
Database: Harmonizome dataset Pathway Commons Protein-Protein Interactions
Description: tubulin, epsilon 1. This gene encodes a member of the tubulin superfamily. This protein localizes to the centriolar sub-distal appendages that are associated with the older of the two centrioles after centrosome duplication. This protein plays a central role in organization of the microtubules during centriole duplication. A pseudogene of this gene is found on chromosome 5.[provided by RefSeq, Jan 2009] (NCBI Entrez Gene Database, 51175)
Link: http://www.ncbi.nlm.nih.gov/gene/51175
Set type: interacting protein
Association: protein-protein associations from low-throughput or high-throughput protein-protein interaction data
Measurement: association by data aggregation

Genes (5):
CD81, HNF4A, ICAM1, IGSF8, UBC
